Organism: Danio rerio
Source: Gene Ontology annotations
Aspect: molecular function
Evidence codes: IBA biological aspect of ancestor; IEA electronic annotation

Genes annotated directly (2):
- agla: enables, IEA; IBA
- aglb: enables, IEA

GO term: amylo-alpha-1,6-glucosidase activity
Catalysis of the hydrolysis of (1->6)-alpha-D-glucosidic branch linkages in glycogen phosphorylase limit dextrin. Limit dextrin is the highly branched core that remains after exhaustive treatment of glycogen with glycogen phosphorylase. It is formed because these enzymes cannot hydrolyze the (1->6) glycosidic linkages present.
Identifier: GO:0004135
Synonyms: amylo-1,6-glucosidase activity
Parent terms: is a alpha-glucosidase activity
